BMP receptor binding (GO:0070700)
Mus musculus, miEAA, GO Annotations indirect mature

microRNAs (23):
mmu-miR-329-3p, mmu-miR-541-5p, mmu-miR-501-5p, mmu-miR-1897-5p, mmu-miR-20a-5p, mmu-miR-667-3p, mmu-miR-1197-3p, mmu-miR-17-5p, mmu-miR-362-3p, mmu-miR-3968, mmu-miR-362-5p, mmu-miR-758-3p, mmu-miR-15a-5p, mmu-miR-3072-3p, mmu-miR-106b-5p, mmu-miR-1969, mmu-miR-139-5p, mmu-miR-9-5p, mmu-miR-136-5p, mmu-miR-129-5p, mmu-miR-687, mmu-miR-27a-3p, mmu-miR-378b
